Organism: Homo sapiens
Source: Enrichr library DisGeNET
Set type: genes associated with a disease
Resource: https://www.disgenet.org

Genes (10):
- CPLX1 (complexin 1)
- FBXO7 (F-box protein 7)
- LRRK2 (leucine rich repeat kinase 2)
- PRKN (parkin RBR E3 ubiquitin protein ligase)
- PSG5 (pregnancy specific beta-1-glycoprotein 5)
- REM1 (RRAD and GEM like GTPase 1)
- SLC14A2 (solute carrier family 14 member 2)
- SLC6A3 (solute carrier family 6 member 3)
- SNCA (synuclein alpha)
- UTS2R (urotensin 2 receptor)

Set: REM Sleep Behavior Disorder
